GO term: translesion synthesis
Species: Xenopus laevis
Database: Gene Ontology annotations
Description: The replication of damaged DNA by synthesis across a lesion in the template strand; a specialized DNA polymerase or replication complex inserts a defined nucleotide across from the lesion which allows DNA synthesis to continue beyond the lesion. This process can be mutagenic depending on the damaged nucleotide and the inserted nucleotide.
Identifier: GO:0019985
Synonyms: bypass DNA synthesis
Parent terms: is a DNA damage tolerance; is a DNA synthesis involved in DNA replication
Child terms with annotated genes: error-prone translesion synthesis (3)
Aspect: biological process
Evidence codes: IEA electronic annotation; ISS sequence or structural similarity

Genes annotated directly (2):
- rev3l.L (REV3 like, DNA directed polymerase zeta catalytic subunit L homeolog): acts upstream of or within, IEA
- rev3l.S (REV3 like, DNA directed polymerase zeta catalytic subunit S homeolog): acts upstream of or within, IEA

Genes annotated directly: acts upstream of or within, ISS (5):
- dtl.L (denticleless E3 ubiquitin protein ligase homolog L homeolog)
- dtl.S (denticleless E3 ubiquitin protein ligase homolog S homeolog)
- pclaf.S (PCNA clamp associated factor S homeolog)
- pcna.S (proliferating cell nuclear antigen S homeolog)
- vcp.S (valosin containing protein S homeolog)

Further genes annotated to more specific terms (3):
- primpol.L (primase and DNA directed polymerase L homeolog)
- rev1.L (REV1, DNA directed polymerase L homeolog)
- rev1.S (REV1, DNA directed polymerase S homeolog)
